Organism: Homo sapiens
Source: Harmonizome dataset ENCODE Transcription Factor Binding Site Profiles
Set type: transcription factor binding site profile
Association: gene-transcription factor binding site profile associations by binding of transcription factor near transcription start site of gene in cell line
Measurement: transcription factor DNA-binding by ChIP-seq

Genes (2164):
A2ML1, AAA1, AAAS, AADAT, AAMDC, AANAT, AARS2, AARSD1, AASDHPPT, AASS, ABCA1, ABCA15P, ABCA17P, ABCA2, ABCA3, ABCB10, ABCB7, ABCB8, ABCC10, ABCC5, ABCD1, ABCD4, ABCE1, ABHD13, ABHD14A,
ABHD14A-ACY1, ABHD14B, ABHD15, ABHD17C, ABHD18, ABHD3, ABHD4, ABHD6, ABHD8, ABI1, ABITRAM, ABLIM3, ABR, ABT1, ABTB2, ABTB3, ACAD10, ACAD11, ACADVL, ACAN, ACBD3, ACBD4, ACBD5, ACBD6, ACBD7,
ACCS, ACHE, ACIN1, ACKR3, ACOT1, ACOT11, ACOT13, ACOX1, ACP2, ACRV1, ACSF2, ACSM1, ACSS2, ACTB, ACTL10, ACTL6A, ACTL8, ACTR1A, ACTR1B, ACVR1, ACVR1C, ACVR2A, ACY1, ACYP2, ADAM12,
ADAM15, ADAM17, ADAM9, ADAMTS1, ADAMTS12, ADAMTS15, ADAMTS16, ADAMTS17, ADAMTS3, ADAMTS5, ADAMTS6, ADAMTS7, ADAMTS9, ADAMTS9-AS2, ADAMTSL2, ADAMTSL4, ADAMTSL5, ADAP1, ADCK1, ADCK5, ADCY4, ADCY5, ADGRB2, ADGRE2, ADGRG3,
ADIRF, ADISSP, ADK, ADM, ADM5, ADNP, ADORA1, ADORA2B, ADPGK, ADPRM, ADPRS, ADRA1B, ADRA1D, ADRA2A, ADRA2B, ADRB3, ADRM1, ADSL, ADSS1, ADSS2, AEBP2, AFAP1L2, AFF1, AFG3L2, AFMID,
AFP, AFTPH, AGA, AGAP1, AGAP2, AGAP3, AGBL1, AGBL3, AGBL5, AGFG1, AGMAT, AGO1, AGO2, AGPAT5, AGRN, AGTPBP1, AHCY, AHCYL1, AHSA1, AHSG, AIP, AIPL1, AIRIM, AJAP1, AJM1,
AJUBA, AK3, AK9, AKAP1, AKAP5, AKAP8L, AKR1B1, AKR1B15, AKR1C2, ALAD, ALCAM, ALDH1A2, ALDH3B1, ALDH7A1, ALDH9A1, ALDOC, ALG10, ALG10B, ALG13, ALG1L1P, ALG3, ALG5, ALG8, ALG9, ALK,
ALKBH1, ALKBH2, ALKBH5, ALKBH8, ALOX12P2, ALOXE3, ALPL, ALS2CL, AMDHD1, AMFR, AMIGO2, AMIGO3, AMPD3, AMZ1, ANAPC10, ANAPC15, ANAPC2, ANGEL1, ANGPT1, ANGPTL5, ANK3, ANKAR, ANKH, ANKIB1, ANKK1,
ANKLE1, ANKLE2, ANKMY1, ANKRD10, ANKRD11, ANKRD13B, ANKRD17, ANKRD18A, ANKRD18DP, ANKRD19P, ANKRD2, ANKRD20A11P, ANKRD20A2P, ANKRD20A3P, ANKRD20A5P, ANKRD28, ANKRD31, ANKRD36, ANKRD36B, ANKRD39, ANKRD44, ANKRD46, ANKRD50, ANKRD52, ANKRD53,
ANKRD6, ANKRD63, ANKRD9, ANKS6, ANO3, ANO6, ANO9, ANP32B, ANP32E, ANTKMT, ANTXR1, ANXA1, ANXA2P2, ANXA2R, ANXA5, AOC2, AOPEP, AP1AR, AP1B1P1, AP1G2, AP1S3, AP2A2, AP3B1, AP3M1, AP3M2,
AP3S1, AP4B1, AP4E1, AP5S1, APAF1, APBA1, APBA3, APBB2, API5, APLF, APLN, APMAP, APOA1, APOA5, APOB, APOBEC1, APOBEC3B, APOE, APOL2, APOO, APP, APPL2, APRT, AQP7, AQR,
ARAF, ARAP1, ARF5, ARFGAP2, ARFIP1, ARFRP1, ARG2, ARHGAP10, ARHGAP11A, ARHGAP11B, ARHGAP12, ARHGAP19, ARHGAP19-SLIT1, ARHGAP22, ARHGAP26, ARHGAP27, ARHGAP29, ARHGAP4, ARHGAP40, ARHGAP42, ARHGDIA, ARHGEF12, ARHGEF16, ARHGEF17, ARHGEF40,
ARID1B, ARID2, ARID4A, ARID4B, ARIH1, ARK2N, ARL15, ARL2, ARL2-SNX15, ARL3, ARL4A, ARL5C, ARL6, ARL6IP1, ARL6IP6, ARL8B, ARMC10, ARMC12, ARMC5, ARMCX5, ARMCX5-GPRASP2, ARMCX6, ARPC1A, ARPC3, ARRB2,
ARRDC3, ARSA, ARSI, ARSJ, ARSK, ART4, ARTN, ARV1, ASAP1-IT1, ASAP2, ASB13, ASB6, ASB8, ASB9P1, ASCC2, ASF1A, ASF1B, ASGR1, ASIC1, ASNSD1, ASPHD1, ASRGL1, ASTL, ATAD1, ATAD2,
ATAD2B, ATAD5, ATF1, ATF4, ATF7IP, ATG101, ATG12, ATG13, ATG16L1, ATG16L2, ATG2A, ATL1, ATL2, ATL3, ATM, ATMIN, ATN1, ATOH7, ATOSA, ATOSB, ATP10D, ATP12A, ATP13A1, ATP1B3, ATP2B4,
ATP5F1B, ATP5F1D, ATP5F1E, ATP5MC2, ATP5MC3, ATP5ME, ATP5MG, ATP5MJ, ATP5PF, ATP6V0A1, ATP6V0B, ATP6V0CP3, ATP6V0D1, ATP6V0E1, ATP6V0E2, ATP6V1A, ATP6V1C1, ATP6V1D, ATP6V1F, ATP6V1G2, ATP7A, ATP8B2, ATP8B3, ATRIP, ATXN1,
ATXN3, ATXN7L1, ATXN7L3, ATXN7L3B, AUH, AUNIP, AURKAIP1, AVPI1, AVPR1A, AXIN1, AXIN2, AZGP1P1, AZIN1, B2M, B3GALNT2, B3GALT2, B3GALT4, B3GALT6, B3GAT2, B3GLCT, B3GNT7, B4GALNT1, B4GALT1, B4GALT3, B4GALT4,
B4GALT6, B4GALT7, BACC1, BACE1, BACE2, BAG1, BAG2, BAG3, BAIAP2L1, BAK1, BAMBI, BANF2, BANP, BARX2, BASP1, BATF2, BATF3, BAZ2A, BBOX1, BBS10, BBS12, BBS4, BBS5, BBS9, BCAM,
BCAP31, BCAR3, BCAS2, BCAS4, BCL11A, BCL11B, BCL2, BCL2L1, BCL2L10, BCL2L13, BCL6B, BCL7C, BCLAF1, BCO2, BCR, BCRP2, BCS1L, BDH2, BDKRB1, BDKRB2, BDNF, BDP1, BECN1, BEND3, BEND6,
BEST4, BGN, BHLHE40, BHLHE41, BHMT, BICD2, BICDL2, BICDL3P, BICRAL, BIN1, BIRC2, BIRC3, BIRC7, BIVM, BLID, BLM, BLOC1S3, BLOC1S5, BLOC1S5-TXNDC5, BLOC1S6, BLVRB, BMERB1, BMF, BMP1, BMPR1A,
BNIP1, BNIP2, BNIP3, BNIP3L, BOD1, BOD1L1, BOLA3, BOLA3-DT, BOLL, BPGM, BPI, BPIFA2, BPTF, BRAF, BRAP, BRAT1, BRCA1, BRD4, BRD7, BRD8, BRF2, BRI3BP, BRMS1, BRPF3, BRS3,
BRWD3, BTBD17, BTBD18, BTBD7, BTC, BTD, BTF3, BTG1, BTG3, BTN2A3P, BUB1B, BYSL, BZW1, C10orf90, C11orf24, C11orf86, C12orf42, C12orf56, C12orf57, C12orf71, C14orf119, C15orf40, C16orf86, C16orf95, C17orf100,
C17orf75, C18orf54, C19orf12, C1GALT1, C1orf115, C1orf116, C1orf174, C1orf210, C1orf220, C1orf35, C1orf50, C1orf52, C1orf56, C1QB, C1QBP, C1QC, C1QL4, C1QTNF1, C1R, C1RL, C1RL-AS1, C1S, C20orf203, C20orf96, C21orf58,
C22orf39, C2CD3, C2CD4A, C2CD4D, C2CD5, C3orf18, C3orf36, C3orf49, C4orf36, C4orf46, C5orf63, C6orf89, C8G, C9orf163, C9orf40, CA1, CA11, CA12, CA13, CA14, CA2, CAAP1, CAB39, CAB39L, CABLES2,
CACNA1S, CACNB3, CACYBP, CAD, CADM1, CADPS2, CAGE1, CALB2, CALCB, CALHM5, CALM1, CALM2, CALR, CALU, CAMK2D, CAMLG, CAMTA2, CAPN1, CAPN5, CAPN7, CAPRIN2, CAPSL, CAPZA2, CARINH, CARM1,
CARNMT1, CASKIN1, CASKIN2, CASP10, CASP2, CASP3, CASP6, CASP7, CASP8, CASTOR1, CASTOR3P, CATIP, CATSPERD, CATSPERG, CATSPERT, CAV1, CBL, CBLL1, CBLN2, CBR4, CBX3, CBX4, CBX6, CC2D2B, CCBE1,
CCDC107, CCDC110, CCDC117, CCDC124, CCDC127, CCDC142, CCDC144A, CCDC144BP, CCDC144CP, CCDC144NL, CCDC148, CCDC149, CCDC159, CCDC163, CCDC171, CCDC175, CCDC178, CCDC180, CCDC184, CCDC30, CCDC38, CCDC39, CCDC40, CCDC42, CCDC43,
CCDC59, CCDC6, CCDC63, CCDC66, CCDC71L, CCDC73, CCDC80, CCDC83, CCDC85A, CCDC85B, CCDC87, CCDC88C, CCDC90B, CCDC97, CCDC9B, CCER1, CCL1, CCL27, CCL8, CCN1, CCN2, CCNB2, CCND1, CCNDBP1, CCNF,
CCNI2, CCNK, CCNL2, CCNO, CCNP, CCNT1, CCNT2, CCP110, CCPG1, CCR1, CCR10, CCR5, CCS, CCT2, CCT3, CCZ1B, CD14, CD160, CD164, CD1B, CD22, CD24, CD274, CD300LG, CD320,
CD38, CD55, CD58, CD6, CD63, CD80, CD82, CD83, CD8A, CD9, CDADC1, CDC14A, CDC14B, CDC16, CDC20, CDC20B, CDC25B, CDC26, CDC27, CDC34, CDC37, CDC37L1, CDC40, CDC42BPA, CDC42BPG,
CDC42EP1, CDC42EP2, CDC42EP4, CDC42SE1, CDC42SE2, CDC7, CDC73, CDCA4, CDCA7L, CDCA8, CDH1, CDH11, CDH13, CDH15, CDH18, CDH23, CDH24, CDH3, CDH4, CDHR2, CDIPT, CDK13, CDK14, CDK17, CDK18,
CDK20, CDK2AP1, CDK3, CDK5RAP1, CDK5RAP3, CDK8, CDK9, CDKL4, CDKN2AIP, CDKN2B, CDKN2C, CDON, CDR2L, CDRT15P3, CDS1, CDS2, CDYL2, CEACAM1, CEACAM3, CEACAM5, CEACAM6, CEACAM8, CEBPA, CEBPB, CEBPD,
CEBPE, CEBPG, CELF1, CELF5, CELSR1, CELSR3, CEMIP, CENATAC, CEND1, CENPB, CENPH, CENPL, CENPM, CENPN, CENPO, CENPS, CENPS-CORT, CEP104, CEP120, CEP126, CEP135, CEP152, CEP162, CEP350, CEP43,
CEP57, CEP70, CEP85, CEP95, CERCAM, CERK, CERS1, CES3, CES4A, CETN4P, CFAP184, CFAP20, CFAP206, CFAP276, CFAP299, CFAP410, CFAP418, CFAP52, CFAP58, CFAP68, CFAP69, CFAP73, CFAP77, CFAP90, CFL1,
CFL1P1, CFLAR, CFLAR-AS1, CGB1, CGB2, CGRRF1, CHAF1A, CHCHD10, CHCHD4, CHCHD6, CHCT1, CHD1L, CHD2, CHD4, CHD9, CHEK1, CHEK2, CHMP1B, CHMP4C, CHMP5, CHP1, CHPF, CHRM1, CHRM4, CHRNA5,
CHRNE, CHST11, CHST13, CHST2, CHST7, CHSY1, CHUK, CIAO1, CIAO2A, CIART, CIB1, CIB2, CIDEB, CIITA, CILK1, CILP, CIMIP5, CIMIP6, CIRBP, CIRBP-AS1, CIROZ, CISD3, CISH, CITED2, CITED4,
CIZ1, CKB, CKLF, CKLF-CMTM1, CLASP2, CLCF1, CLCN2, CLCN3, CLDN1, CLDN17, CLDN2, CLDN25, CLDN6, CLEC11A, CLEC12B, CLIP1, CLMP, CLN3, CLOCK, CLPB, CLTA, CLTB, CLU, CLUL1, CLYBL,
CMAHP, CMC2, CMIP, CMKLR1, CMPK1, CMPK2, CMSS1, CMTM2, CMTM3, CMTM4, CMTM8, CNEP1R1, CNIH1, CNKSR1, CNN3, CNNM2, CNNM3, CNNM4, CNOT11, CNOT6L, CNPPD1, CNPY1, CNTFR, CNTNAP1, CNTNAP3B,
CNTNAP4, COBL, COBLL1, COG1, COG2, COG3, COG5, COG8, COIL, COL11A1, COL12A1, COL13A1, COL14A1, COL16A1, COL1A1, COL1A2, COL20A1, COL22A1, COL23A1, COL26A1, COL27A1, COL5A2, COL6A4P1, COL8A1, COL8A2,
COL9A2, COLCA1, COMMD2, COMMD8, COMTD1, COPE, COPS4, COPS5, COPS7B, COPS8, COPZ1, COPZ2, COQ10A, COQ6, CORIN, CORO1C, CORO2A, COX11, COX14, COX15, COX20, COX6A1, COX6C, COX7B, COX8A,
COXFA4L3, CPE, CPEB3, CPEB4, CPED1, CPLANE1, CPNE2, CPNE3, CPNE4, CPNE7, CPNE8, CPS1-IT1, CPSF1, CPT1C, CPZ, CRABP2, CRACR2A, CRB2, CRBN, CRCP, CREB3, CREB3L2, CREB3L4, CREB5, CREG2,
CRELD1, CREM, CRH, CRIM1, CRIP3, CRK, CRKL, CRLF3, CRNDE, CRY1, CRY2, CRYBB2P1, CRYBG1, CRYM, CRYZ, CSDE1, CSF3, CSHL1, CSK, CSMD3, CSNK1A1, CSNK1G1, CSNK2A2, CSPP1, CSRNP1,
CSRP2, CST9, CSTF3, CT62, CTBP2, CTCF, CTDSPL2, CTHRC1, CTNNA3, CTR9, CTSA, CTSB, CTSO, CTTNBP2NL, CTXN1, CUL5, CUTA, CUTC, CUX1, CXADR, CXCL1, CXCL12, CXCL2, CXCL3, CXCR1,
CXCR2, CXCR5, CXorf58, CXXC1, CYB561, CYB561D1, CYB561D2, CYB5A, CYB5B, CYB5D1, CYB5R1, CYB5R4, CYC1, CYFIP2, CYLD, CYP1B1, CYP20A1, CYP26C1, CYP27B1, CYP3A7, CYP46A1, CYP4V2, CYP51A1, CYREN, CYRIB,
CYTH3, CYTH4, D2HGDH, DAAM1, DAB1, DAB2, DACT1, DACT3, DAD1, DAGLA, DALRD3, DAPK2, DAPK3, DARS2, DAZAP1, DAZAP2, DBIL5P, DBNDD1, DCAF12, DCAF15, DCAF17, DCAF5, DCC, DCLK1, DCLK3,
DCLRE1A, DCLRE1B, DCLRE1C, DCTD, DCTN1, DCTN2, DCTN6, DCTPP1, DCXR, DDAH1, DDAH2, DDHD1, DDIT4, DDOST, DDX10, DDX11, DDX11L10, DDX11L2, DDX18, DDX20, DDX21, DDX23, DDX27, DDX3X, DDX46,
DDX47, DDX49, DDX5, DDX55, DDX6, DDX60, DEAF1, DECR1, DECR2, DEF6, DEF8, DEFB121, DEFB123, DEK, DENND1C, DENND2C, DENND4B, DENND6B, DENR, DEPDC1B, DEPTOR, DESI2, DET1, DFFB, DGAT1,
DGCR5, DGCR6, DGKA, DGKE, DGKH, DHFR, DHRS13, DHRS4, DHRS4-AS1, DHRS4L1, DHRS7, DHTKD1, DHX29, DHX34, DHX35, DHX8, DIAPH1, DIP2B, DIPK1A, DIPK2A, DIRAS2, DIRAS3, DIRC3, DIS3, DKK1,
DKK2, DLG4, DLK2, DLL4, DLX2, DLX3, DMAC2, DMAC2L, DMAP1, DMD, DMKN, DMRTA1, DMTN, DNAAF2, DNAAF3, DNAAF9, DNAH7, DNAI7, DNAJA2, DNAJB1, DNAJB2, DNAJC1, DNAJC11, DNAJC15, DNAJC22,
DNAJC6, DNASE1, DNASE1L3, DNER, DNLZ, DNM1, DNM2, DNMBP, DNMT3A, DNPEP, DNPH1, DOC2GP, DOCK3, DOCK5, DOCK6, DOCK8, DOCK8-AS1, DOCK9, DOK2, DOLK, DOP1A, DPAGT1, DPH1, DPH3, DPH7,
DPM1, DPP3, DPP8, DPP9, DPY19L1, DPYSL5, DRC12, DRC2, DRC8, DRD1, DRD3, DSCAM, DSE, DSEL, DSN1, DTD1, DTL, DTWD1, DTWD2, DTX4, DUS4L, DUSP1, DUSP10, DUSP11, DUSP13B,
DUSP14, DUSP16, DUSP18, DUSP2, DUSP23, DUSP28, DUSP4, DUSP5, DUSP7, DUT, DVL1, DYNC1LI2, DYNC2H1, DYNLL1, DYNLL2, DYRK2, DYRK3, DYSF, DZIP1L, E2F1, E2F3, E4F1, EAF1, EARS2, EBF2,
ECD, ECE2, ECHDC2, ECI1, ECSIT, EDAR, EDEM2, EDN1, EDN2, EEF2, EEF2K, EEIG2, EFCAB11, EFEMP1, EFHD1, EFNA4, EFNB1, EFNB2, EFR3B, EGFEM1P, EGLN2, EGR1, EGR2, EGR3, EHBP1L1,
EHD1, EHD2, EHD3, EHD4, EI24, EID2, EID2B, EIF1, EIF1B, EIF2B4, EIF2B5, EIF2D, EIF2S1, EIF2S2, EIF2S3, EIF3F, EIF3G, EIF3J, EIF4E, EIF4EBP1, EIF4EBP3, EIF4ENIF1, EIF5, EIF5B, ELAVL2,
ELAVL3, ELF3, ELF5, ELFN1, ELFN2, ELK4, ELL, ELL2, ELL3, ELMO1, ELMO3, ELMOD2, ELN, ELOF1, ELOVL2, ELOVL4, ELOVL7, ELP6, EMB, EMC9, EME2, EML3, EML5, EMP2, EMSY,
ENC1, ENDOG, ENKD1, ENO1, ENO1-AS1, ENOPH1, ENOSF1, ENOX1, ENTPD4, ENTREP2, EOGT, EOLA2, EOMES, EP400, EPB41L4A, EPB41L4A-AS1, EPB41L4B, EPB41L5, EPB42, EPC1, EPC2, EPCIP-AS1, EPHA1, EPHA2, EPHA4,
EPHA5, EPHA6, EPHB1, EPHB2, EPHB3, EPHB4, EPHB6, EPHX1, EPM2AIP1, EPN1, EPN3, EPO, EPOR, EPPIN, EPPIN-WFDC6, EPRS1, ERBB3, ERBIN, ERC1, ERCC4, ERCC5, ERCC6, ERI2, ERICH6, ERLIN2,
ERMN, ERMP1, ERP27, ERP29, ESAM, ESCO1, ESM1, ESPL1, ESPN, ESR1, ESR2, ESRP1, ESRP2, ESRRA, ESS2, ESYT1, ETFDH, ETS2, ETV1, EVA1C, EVC, EVC2, EVI5L, EXD1, EXD3,
EXO1, EXOG, EXOSC1, EXOSC2, EXOSC3, EXOSC4, EXOSC6, EXOSC8, EXT2, EXTL3, EYA1, EYA3, EZH1, F11R, F2R, F2RL1, F5, FA2H, FAAH2, FABP5, FADS1, FADS2, FAF1, FAF2, FAHD2A,
FAIM, FAM107A, FAM107B, FAM111A, FAM117A, FAM124A, FAM131C, FAM133B, FAM149A, FAM149B1, FAM151B, FAM156A, FAM161A, FAM161B, FAM162A, FAM167A, FAM167B, FAM168A, FAM171A1, FAM171A2, FAM177B, FAM184A, FAM193A, FAM193B, FAM194C,
FAM199X, FAM201A, FAM20A, FAM215A, FAM216A, FAM217B, FAM220A, FAM221A, FAM225A, FAM225B, FAM227B, FAM228A, FAM229B, FAM241B, FAM32A, FAM3C, FAM47E-STBD1, FAM50B, FAM53B, FAM66B, FAM66C, FAM76A, FAM76B, FAM78B, FAM89B,
FAM8A1, FANCF, FANCI, FANCM, FANK1, FAR1, FARP1, FASN, FAT4, FAXC, FBL, FBXL13, FBXL19-AS1, FBXL8, FBXO11, FBXO16, FBXO17, FBXO31, FBXO33, FBXO34, FBXO38, FBXO4, FBXO41, FBXO42, FBXO43,
FBXO48, FBXO6, FBXO7, FBXW5, FCHO2, FCHSD2, FCN3, FDPS, FDX1, FDXACB1, FEM1A, FEM1B, FERMT2, FERMT3, FES, FFAR1, FGD6, FGF1, FGF14, FGF18, FGF2, FGF7, FGF8, FGFBP2, FGFBP3,
FGFR1, FGFR2, FGFR4, FHIP2A, FHOD1, FHOD3, FIBCD1, FIBP, FICD, FIG4, FIGLA, FIGN, FIMP1, FIS1, FITM2, FJX1, FKBP10, FKBP11, FKBP15, FKBP3, FKBP5, FKBP7, FKBP8, FLI1, FLJ21408,
FLJ25758, FLJ33534, FLJ36777, FLJ42351, FLJ45513, FLNA, FLNB, FLRT2, FLRT3, FLT3LG, FLVCR2, FMC1, FMNL3, FMO4, FMO5, FNBP1L, FNDC1, FNDC3A, FNDC5, FNDC8, FNTA, FNTB, FOSL2, FOXA1, FOXA2,
FOXA3, FOXC1, FOXD2, FOXE1, FOXK1, FOXL2, FOXL2NB, FOXM1, FOXQ1, FOXS1, FPGS, FRA10AC1, FRAS1, FRAT2, FREM2, FRG1, FRG1BP, FRK, FRMD3, FRMD4B, FRMD5, FRMD6, FRMD6-AS1, FRMPD4, FRS2,
FRS3, FSBP, FSCN1, FSCN3, FSIP2, FST, FSTL4, FTCDNL1, FTSJ1, FTSJ3, FUBP1, FUCA1, FUCA2, FUNDC1, FUT8, FXN, FXR1, FXR2, FXYD3, FXYD5, FXYD7, FYB2, FYN, FYTTD1, FZD5,
FZD7, FZD8, G3BP1, GAA, GAB2, GABBR2, GABPA, GABPB1, GABPB1-IT1, GABPB2, GABRA5, GABRB1, GAD1, GADD45B, GADD45G, GALK1, GALNS, GALNT10, GALNT11, GALNT12, GALNT13, GALNT14, GALNT16, GALNT18, GALNT4,
GALT, GAN, GANC, GAPVD1, GAREM1, GARIN1A, GAS1, GAS2L1, GASK1B, GATA3, GATA6, GATAD1, GATAD2A, GATB, GATM, GBA1, GBA1LP, GBE1, GBX1, GCFC2, GCG, GCH1, GCLC, GCLM, GDAP1L1,
GDE1, GDF1, GDF15, GDF5, GDF6, GDF9, GDNF, GDPD1, GDPD3, GDPD5, GDPGP1, GEMIN4, GEMIN6, GEMIN7, GFER, GFI1, GFI1B, GFM1, GGA1, GGACT, GGH, GGNBP1, GGNBP2, GGPS1, GGT7,
GGTA1P, GH1, GH2, GHITM, GHR, GIMAP5, GINM1, GINS4, GIPC3, GJB3, GJB4, GJC1, GJC3, GJD3, GKAP1, GLB1L3, GLCE, GLI1, GLI3, GLIPR1L1, GLIPR1L2, GLIS2, GLIS3, GLMN, GLOD4,
GLOD5, GLP2R, GLRA1, GLTP, GLTPD2, GMFB, GMIP, GMPPA, GMPS, GNA14, GNAI1, GNAQ, GNAS, GNAS-AS1, GNAT1, GNG5, GNPDA1, GNPTAB, GOLGA1, GOLIM4, GOLM1, GOLM2, GOLT1A, GON7, GORASP2,
GOSR1, GOT2, GPALPP1, GPATCH4, GPBP1L1, GPC6, GPCPD1, GPER1, GPN3, GPR108, GPR137C, GPR142, GPR156, GPR160, GPR173, GPR3, GPR35, GPR37, GPR37L1, GPR39, GPR55, GPR62, GPRASP1, GPRASP2, GPRC5A,
GPRC5B, GPS2, GPX8, GRAMD1C, GRB2, GREB1, GREB1L, GRHL3, GRIA4, GRIK2, GRIK4, GRIN2A, GRIN3B, GRK2, GRK4, GRK5, GRM8, GRN, GRPR, GRWD1, GSDMB, GSE1, GSS, GSTA4, GSTP1,
GSTT1, GSTZ1, GTF2F1, GTF2F2, GTF2H2C, GTF2H2C_2, GTF3A, GTPBP1, GTPBP10, GUCY1A2, GUCY1B1, GUCY2EP, GULP1, GUSBP1, GUSBP4, GUSBP5, GYS1, H1-1, H1-10, H1-10-AS1, H1-2, H19, H2AC13, H2AC14, H2AC20,
H2AC21, H2AC25, H2AC2P, H2AC8, H2AX, H2AZ1, H2AZ2, H2BC13, H2BC14, H2BC21, H2BC26, H2BC8, H2BC9, H3-3B, H3C11, H3C3, H3C7, H4C13, H4C16, H4C2, H4C3, H4C4, H4C5, H6PD, HACL1,
HADHA, HADHB, HAO2, HAPLN1, HAPLN2, HAPLN3, HARBI1, HAS2, HAS3, HASPIN, HAUS6, HAUS7, HAX1, HBEGF, HBP1, HBQ1, HCAR1, HCCS, HCG25, HCG4, HCN1, HCN2, HCN3, HCRT, HCRTR1,
HDAC10, HDAC3, HDAC5, HDAC7, HDDC3, HDHD5, HEATR3, HEATR5A, HEBP2, HECTD1, HECTD2, HEG1, HELQ, HELZ2, HEPACAM2, HERC5, HERC6, HERPUD1, HES1, HES2, HES3, HES4, HEXIM1, HEXIM2, HGFAC,
HGSNAT, HHIP, HIBCH, HIC1, HIF1AN, HIGD2A, HIGD2B, HILPDA, HINT1, HINT2, HINT3, HIPK2, HIPK3, HIRA, HIVEP3, HLA-L, HLCS, HM13, HMCN1, HMG20A, HMGB3P1, HMGCR, HMGCS1, HMGN1, HMGN2,
HMGN3, HMGXB3, HMOX2, HMSD, HNF1A-AS1, HNRNPA2B1, HNRNPDL, HNRNPF, HNRNPH1, HNRNPH3, HNRNPLL, HNRNPU, HNRNPUL1, HOMER3, HOOK2, HOTAIRM1, HOXA1, HOXA10, HOXA10-HOXA9, HOXA2, HOXA4, HOXA5, HOXA9, HOXB2, HOXB5,
HOXB8, HOXC10, HOXC4, HOXC5, HOXC6, HOXD12, HPCA, HPCAL1, HPD, HPX, HR, HRK, HROB, HS1BP3, HS2ST1, HS3ST1, HS3ST2, HS3ST3B1, HSBP1L1, HSCB, HSD17B1, HSD17B10, HSD17B11, HSD17B14, HSD17B6,
HSD3B7, HSF2BP, HSF5, HSPA2, HTR1A, HTR1B, HTR1E, HTR7, HUNK, HYAL2, HYAL3, HYAL6P, HYCC1, HYCC2, HYI, HYOU1, IARS1, IBA57, ICA1L, ICAM1, ICE2, IDE, IDH1, IDS, IDUA,
IER2, IER3, IFFO1, IFI27L2, IFI35, IFI6, IFIH1, IFT38, INAVA, INKA1, INKA2, INSYN2B, INTS15, KCNJ5-AS1, KNL1, LINC01621, LINC02210, LINC02716, LINC02870, LINC02875, LINC02908, LINC03040, LRATD1, LRATD2, LRRC8C-DT,
MACROH2A2, MEIOC, MIDEAS, MINDY1, MINDY2, MIR1915HG, MIR646HG, MISO1, MIX23, MRM2, MRPL58, MTRES1, MUCL3, NALF1, NALF2, NAXD, NCBP3, NHSL1-AS1, NIBAN2, NIPSNAP2, NOP53, NOPCHAP1, NSG2, ODAD1, ODAD3,
ODAPH, ODR4, OTULINL, PABIR1, PCOTH, PGCKA1, PHETA2, PIERCE1, POFUT3, POLR1G, POPDC1, POPDC1-AS1, POU2AF3, PRMT2IP, PSMA3-AS1, PUDP, RAB5IF, RADX, RBIS, RETREG2, RETREG3, REX1BD, RIGI, RIPOR3, RRM2,
SACK1D, SGF29, SLIRP-OT1, SMIM29, SOFU1, SPACDR, SPMIP4, SPRING1, STMP1, STUM, TAFA2, TAFA3, TAFA4, TASOR2, TEDC1, TENT5A, TEX55, TIMCC, TLCD3B, TMEM121B, TMEM266, TMEM267, TOGARAM1, TRIR, TRMO,
TSLIG3C, TSPOAP1, UQCC4, UTP25, VCF2, VEGFD, VMA22, VPS35L, VSIR, WHRN, XTBD1, YJU2, ZFTA, ZFTRAF1

Gene set: CTCF_mammary epithelial cell_hg19_1
